microRNA set: SLC2A4
Species: Homo sapiens
Database: miEAA, miRTarBase mature

microRNAs (31):
- hsa-miR-106b-5p
- hsa-miR-1286
- hsa-miR-1321
- hsa-miR-223-3p
- hsa-miR-3121-5p
- hsa-miR-335-5p
- hsa-miR-4436a
- hsa-miR-4510
- hsa-miR-4709-3p
- hsa-miR-4739
- hsa-miR-4756-5p
- hsa-miR-5000-3p
- hsa-miR-548ac
- hsa-miR-548as-3p
- hsa-miR-548bb-3p
- hsa-miR-548d-3p
- hsa-miR-548h-3p
- hsa-miR-548z
- hsa-miR-6077
- hsa-miR-6127
- hsa-miR-6129
- hsa-miR-6130
- hsa-miR-6133
- hsa-miR-6771-3p
- hsa-miR-6782-5p
- hsa-miR-6873-5p
- hsa-miR-6880-5p
- hsa-miR-7106-5p
- hsa-miR-766-5p
- hsa-miR-92a-1-5p
- hsa-miR-93-5p
